Set: 15318170-Table4
Species: Homo sapiens
Database: Harmonizome dataset GeneSigDB Published Gene Signatures
Study: PMID:15318170
Link: http://genesigdb.org/genesigdb/signaturedetail.jsp?signatureId=15318170-Table4
Set type: PubMedID
Association: gene-PubMedID associations by PubMedID of publication reporting gene signature
Measurement: association by data aggregation

Genes (14):
- CD82 (CD82 molecule)
- COL11A1 (collagen type XI alpha 1 chain)
- COL4A1 (collagen type IV alpha 1 chain)
- COL4A2 (collagen type IV alpha 2 chain)
- COL5A1 (collagen type V alpha 1 chain)
- COL5A2 (collagen type V alpha 2 chain)
- COL6A3 (collagen type VI alpha 3 chain)
- ITGA5 (integrin subunit alpha 5)
- MMP12 (matrix metallopeptidase 12)
- MMP7 (matrix metallopeptidase 7)
- NME1 (NME/NM23 nucleoside diphosphate kinase 1)
- TGFBI (transforming growth factor beta induced)
- TIMP1 (TIMP metallopeptidase inhibitor 1)
- VEGFB (vascular endothelial growth factor B)
